diapedesis (GO:0050904)
Homo sapiens, miEAA, GO Annotations indirect mature

microRNAs (30):
- hsa-miR-1277-5p
- hsa-miR-17-5p
- hsa-miR-190a-3p
- hsa-miR-218-1-3p
- hsa-miR-2276-5p
- hsa-miR-26a-2-3p
- hsa-miR-26a-5p
- hsa-miR-33a-5p
- hsa-miR-33b-5p
- hsa-miR-3680-3p
- hsa-miR-3692-5p
- hsa-miR-4326
- hsa-miR-4469
- hsa-miR-450b-5p
- hsa-miR-4635
- hsa-miR-4686
- hsa-miR-4691-5p
- hsa-miR-5011-5p
- hsa-miR-507
- hsa-miR-557
- hsa-miR-5585-3p
- hsa-miR-582-3p
- hsa-miR-6071
- hsa-miR-642a-5p
- hsa-miR-6507-5p
- hsa-miR-6749-3p
- hsa-miR-6792-3p
- hsa-miR-6882-3p
- hsa-miR-6892-3p
- hsa-miR-93-3p
